Gene set: neonatal hypoglycemia
Species: Homo sapiens
Database: Harmonizome dataset HPO Gene-Disease Associations
Link: http://compbio.charite.de/hpoweb/showterm?id=HP:0001998
Set type: phenotype
Association: gene-phenotype associations by mapping disease genes to disease phenotypes
Measurement: association by data aggregation

Genes (10):
AKT2, CDKN1C, DBH, GYS2, H19, KCNQ1OT1, KDM6A, NSD1, PRKAG2, PROP1
